stress resistance: increased (L-canavanine)
Saccharomyces cerevisiae S288C, Saccharomyces Genome Database phenotype annotations

Parent terms: is a stress resistance: increased

Genes whose perturbation gives this phenotype (1):
- CAN1 (arginine permease CAN1): unspecified, classical genetics PMID:5964977
